Ctnnbip1
Mus musculus, miEAA, miRTarBase mature

microRNAs (3):
- mmu-miR-215-5p
- mmu-miR-24-3p
- mmu-miR-29b-3p
